Medial amygdalar nucleus, posterodorsal part, sublayer c
Mus musculus (genes given as human orthologs), Harmonizome dataset Allen Brain Atlas Adult Mouse Brain Tissue Gene Expression Profiles

Set type: tissue
Association: gene-tissue associations by differential expression of gene across tissues
Measurement: gene expression by in situ hybridization

High expression (543):
ULBP1, ARHGEF16, FGF2, CCDC42, ANKRD27, RRS1, LSAMP, GUCY2F, CHL1, CEP15, ERMAP, HAPSTR1, B4GALNT3, SLC35A3, NRXN1, INO80, PCDH19, BST1, FLOT1, FOXO1, GPT2, TFR2, PEX5, MCAT, C11orf65,
CDC14B, ESR2, CR2, TAF5L, HNF1B, AURKC, ERCC6L, P2RX7, RAB11B, SVOPL, TRHR, POMGNT2, TMEFF2, MEMO1, ZXDC, EFTUD2, SLC22A25, TRNT1, EID1, OR14J1, GALNT16, UBTF, HENMT1, SLC30A8, ACKR3,
MDP1, CALR, PTBP3, VPS54, SPEM1, SLC18A1, DDX3Y, ABHD15, THBS3, PRRX1, CALML4, MBTD1, ACVR2A, TMEM215, SLC22A14, PRELID2, NR2E1, HMCN1, FGF17, SMO, HOOK1, FBXO42, CCDC154, CD68, PDE11A,
UCN3, ZMYND11, PIGM, CFDP1, GSTZ1, RBSN, OXLD1, ALDH6A1, SPATA6, LYPD1, MFSD2A, MET, DYRK1A, SUMO2, NR2F1, THRA, HP1BP3, SMAGP, RAG1, SMOC1, SSR3, EGLN2, EXOC7, AP3D1, ARIH2,
TRIM35, CDK8, F13A1, OR7C2, CCDC146, ARTN, DPH2, PLAGL1, RDH5, RP9, EIF4E3, ZNF326, SLC11A1, TPP2, HEPH, SLC2A9, PGRMC1, FUT2, SPAG8, ECEL1, EXD2, TWIST1, IFT56, BCLAF1, MEAF6,
MARCHF3, PCOLCE2, ZNF524, CDH4, MFRP, CCDC70, SNRNP25, ASTN1, AP5M1, GRIA1, MRPS5, TMEM273, FCER2, ACOT12, RABGAP1L, ERLEC1, MERTK, NPAT, SNRNP27, BRIP1, PCDH18, ARAF, KBTBD7, MRPL1, TPRG1,
EFNB1, ESR1, VPS16, CDH16, PSMD3, SLC44A4, FXYD1, KCNU1, ANKRD29, MFGE8, PDCD4, DOCK7, POGLUT2, MCOLN2, ISY1-RAB43, TAF11, TMEM237, NPY2R, SLK, LMAN2L, TUSC1, ANKMY2, ACADSB, OXTR, ZKSCAN3,
CPA3, COL25A1, NRP2, CD300LF, FYCO1, ZFP92, ZNF250, CRIM1, PACS1, ZFAND2B, ARMH1, BTBD7, NECAB2, ZMYND10, SLC52A2, WFIKKN2, NXPH2, ESYT3, ZNF205, LY6H, AUTS2, STRC, MYLK3, P2RY12, FCGR1A,
PRXL2C, NXPH3, CNIH3, HTR3A, SFSWAP, MOXD1, BRINP3, RNF217, CTSF, DDX17, ACY1, ACTG1, ABCG8, CNOT7, DCAF7, ADCY4, SBF2, RFC5, MUC5B, MYBPC3, LRRC25, ALPL, BCORL1, TMEM120B, CROCC,
ACACB, PAOX, PBXIP1, DNAJB11, PRXL2A, SLC15A1, UBE2D2, SULF1, HPCAL4, GDF1, KIF23, SLC16A6, OPN1SW, C9orf78, DDX42, NVL, FAM111A, GRIK5, TOP3B, F2RL3, ADCY6, IZUMO3, CLPTM1L, IRS2, RIOK3,
IL17D, ADGRB3, PLA2G2C, ARHGEF6, PGK2, USPL1, RBM5, PRLR, PRPH, OTULINL, PGBD1, SCN5A, HNRNPDL, SLC30A2, ABCE1, FLVCR2, PTPN1, EPCIP, FNDC3B, ERCC3, PRRC2C, GSDMA, ACAA2, RAB24, F5,
GABRB1, DDX25, ARHGAP19, PCGF1, NIBAN1, CLEC4G, CPNE2, CABIN1, NHSL1, KRT23, GREB1, GRHL1, DLG5, JAGN1, SLC5A3, PIF1, TRRAP, GRID1, DPY19L4, CADM1, XPO7, ABHD17C, MACC1, HARBI1, GPR101,
SMARCC1, IL10RB, SEH1L, MC4R, MRRF, KCNE2, CRACR2A, VEGFC, CPT1C, EIF4EBP2, CHIC2, OLFML1, FOXC1, THYN1, LHX2, CEP70, CD1D, ECHDC2, GPX8, ADAM2, COX18, SLC35D3, CRHR2, MGMT, PRKACB,
RREB1, RCN1, FAM110C, IST1, WNT5A, TEX10, LANCL2, TMEM179, SNAP23, ABR, PNOC, CD46, TMEM236, FOXD1, KLK9, TOX3, ZNF316, AAMP, FBLN5, KPTN, TRPC7, HOXD4, FHIP1A, SLC25A26, ASCC2,
PYROXD1, HPS1, OTX2, SUPT6H, IFT38, MYBPC1, ENTPD1, HDAC1, SST, ALOXE3, PHC1, NID2, GNG2, CXCR5, DSG1, MCEE, STAT4, LRRC41, RAD23B, CACNG1, SPINK8, STYK1, ACSM3, CCR5, FAM124A,
CPNE7, AP5B1, LMO7, PCDH8, SERPINA7, HHEX, SOX18, RUNX3, ZNF613, SRPX, AMIGO3, GPS2, YIPF6, USF1, PABPN1, PNCK, TNFAIP2, CMTR1, MSX1, INS, FUCA1, ARPC5, ACAT1, MCMDC2, CUL1,
CILK1, RAMP1, PRR12, CDKN2C, CCND1, HES5, PLAAT5, CBLIF, RALGAPB, ARID4A, SLC4A10, PDIA3, SDR9C7, SRSF6, CD209, DHX40, ZDHHC23, TPH1, ING4, TFAP2C, SLC25A43, CASZ1, DLG4, TM9SF2, CUTC,
TSSK2, MFAP4, TOMM6, ZSWIM1, TMEM232, SF3B5, FOLR1, BRINP2, AK2, ALKBH2, WTIP, TMEM9, PEA15, GRIA2, NAGPA, RBM15B, WFS1, DAZ2, NOC2L, TTR, ALDH3A2, B3GNT2, NCAPG, DYNC1LI1, CPAP,
TNFAIP6, TBC1D32, CD38, SNRNP40, PAK3, FGA, CZIB, DISP3, CHKA, NECTIN1, CARM1, DBN1, SGCE, SDCBP2, KDM4B, PLA2G5, FUBP1, PTPRO, EIF2B2, SCIN, NOL8, RSPH4A, ACKR2, ATP2C1, NCAM2,
ZNF558, KCTD2, PIP5K1B, MACIR, NUP205, TEKT5, PDS5B, POLR3E, SDCCAG8, TMEM64, WDR86, IL9R, ST14, NEDD1, UNC5D, AMBRA1, NDOR1, ADA, CREB5, CACNA1B, LPL, RAPGEF2, MIOS, NPTX1, NCKAP1L,
DIABLO, PIANP, BCL3, CSTPP1, ATAD2B, ANKLE2, EIF2AK4, PNRC2, RNF2, MLLT11, SURF6, ARHGAP26, SOX8, RAPGEF3, CCND3, HS1BP3, RBFOX1, SIL1, RFX3, CALB1, FNDC7, BAX, ZNF22, SMPD4, XPR1,
AUP1, KIAA0753, MPHOSPH6, UHRF2, METAP1D, CEP192, ACOT8, MORN5, GJD4, CFAP58, NUDT7, MEP1B, CASQ1, COX7A2, NCKAP5, SMARCE1, IRAK4, OR4D5

Low expression (739):
ADAD2, RNF166, MGAT5, ASB10, UBASH3A, RTN4IP1, ZNF519, UFSP2, PHOSPHO1, TRMT11, SOWAHB, ZKSCAN2, IBSP, SOS2, ITGA5, SUSD3, CD109, IGHMBP2, LIPM, NPLOC4, ABCB9, ZNF503, PCYOX1L, FAM78B, GTSE1,
LDLRAD4, ARID4B, ZNF182, KAT5, TRMT10A, YES1, PDIA5, SERPINA5, TSLIG2, ODAM, DGKI, PLIN1, IL4I1, GTPBP8, CDK2AP2, THEMIS, TTF2, FASTKD2, H1-3, RNF144A, CYTH4, PGAP3, SLC61A1, IL5, GSR,
SNAP91, PRR9, NANOS3, BCAR1, GHDC, TMEM231, CXCL3, GPR141, MRGPRG, CCDC18, AQP9, CREG1, UBE2D1, SLC38A5, LDLRAD3, LETM2, SLC16A8, KCNJ8, CNTN6, HAO1, ITGA7, CLVS1, CD3G, GPC2, PTGFR,
CCDC28B, ATOSB, PLEKHD1, BSND, SUOX, RIIAD1, CST8, PJVK, UBE2E2, CDYL2, NDUFS1, CHPF, GPR75, TICRR, DYDC1, HPDL, ATG7, ERN1, SMC6, SESN2, LRTM2, PHF7, PSEN2, ATP6V0E2, PIK3AP1,
ITGA2, ZYX, POM121L2, OR1L6, NFKBID, GRID2IP, DAZAP2, SPECC1, TNFRSF10A, INTS12, DIP2B, TRIM10, SLC20A2, STXBP1, RBAK, CDR2L, CDK5, ALPI, G6PD, ZNF32, PRKCH, GPR149, LOC390937, MAB21L2, NAGS,
SHCBP1, APLP2, ADAMTSL3, OGFOD2, ATRX, RAB39B, PIGZ, PTCHD4, MRPL47, TPD52L3, SOX15, MYADML2, TPST2, DENND5B, PIRT, HSD3B1, SPX, CDH12, SYT15, POU3F4, CACYBP, INSL6, SCAND1, OBSCN, OFD1,
TONSL, SLC36A1, USP44, NT5C1A, N4BP3, EDEM2, TMEM258, RPA2, METTL5, ORC4, CCL3L3, SALL4, LMX1A, LDAH, MAP7D3, VEGFB, TREML1, IMPDH1, WWP1, LIG4, COX7B, MRPL19, TRIP6, KNOP1, NHLRC2,
NCBP3, ZNF106, C18orf54, RADX, COX15, CPM, MAPK11, CDADC1, SERF2, POLR3K, C1orf52, CHFR, MYRFL, CCDC186, NUBP2, DCUN1D4, TIMM23, WFIKKN1, APBB1, JAM2, FMO3, IFNLR1, NODAL, MMP27, CERK,
ATP7B, TP53I13, ATG4A, UROD, TTN, HCN2, FOXN4, CACNB4, CHML, SFN, CXCR2, MVB12A, FTH1, ZNF3, SLC23A2, ATP6V1H, PTX4, ZFYVE9, NR1H2, SUSD2, PTGER1, ENDOG, TTLL10, HIVEP1, C9orf72,
FRY, LARP4, PRPF18, CHTF18, PDE12, ADAMTSL4, HECW2, KCNIP4, FYB1, RDH16, KLF15, NFATC2, ABCD2, RAB5C, CHAC2, C5orf63, GBF1, GPR139, FN3K, GPAT4, MBIP, PLEK, LPCAT1, STRBP, ARHGEF10L,
CRYGN, ZNF408, PM20D1, TIMM10, SMCO1, NOP10, RALB, GLI1, MEIOB, BCL6B, B3GAT3, TRMU, MRPS28, SLAMF1, LOC102723899, CCNL1, MIEF2, ZNF790, PSTK, CHST4, CPTP, C1orf74, ZNF251, PPM1K, PROP1,
STIP1, KDM4D, SNX6, UBE2D3, TAFA4, WDCP, TEX2, SAMD10, IL5RA, DSTN, NPHS1, BEST1, MUL1, MGME1, GLDN, AKR1B1, SESTD1, ZNF169, STK24, SNX19, ACP6, DNAAF11, NIPA2, SLC35E2B, PCSK7,
CLCN7, MBOAT1, NOC3L, NKAIN3, NDUFAF5, CNOT6, KIF13A, TRIP11, SH2D1A, FFAR3, THAP12, WEE1, PHACTR3, TLL1, CACNG7, MAP3K8, PPP1R21, WNT8B, RAB7B, IGSF9B, FKBP3, CABLES2, LMOD2, LIPF, HPSE2,
KDM5D, MTRFR, PAK4, MIPOL1, LRIF1, SLC5A1, FBXO24, SNN, HAUS2, GEMIN7, PKD2L1, GRHL2, UBE4A, DDX19A, ASB13, PKP3, ANGPTL3, HERC3, RPP30, RXYLT1, HEXIM2, IARS2, ZNF707, NDUFB4, BCL2L14,
MRPL4, PPP3R2, SENP5, RHOA, MYORG, PCDHB8, MKRN3, SLC38A2, TAS2R7, SCGN, ACSS2, PCDHGB1, ERC1, RAB33A, CD300LD, COQ9, S100A4, KCNMB1, CA8, KLHL1, SPSB1, TBC1D23, TADA3, ZCCHC17, YTHDF2,
FAM169A, TMEM106A, CORO6, SULT2B1, SPRY4, IL1RAPL2, ZMYM2, SPAG11B, TSPAN17, APOA1, NFAM1, HOXC11, TSTD2, RHBDL2, CMC2, C6orf163, ATAD5, PIP5KL1, PTH, PSMB9, SLC25A3, DDIT3, CDKN1A, INTS9, WDPCP,
BICRA, KIRREL2, NOXA1, ZNF266, PACSIN2, OLFM4, MCPH1, ZNF628, RAD17, TEKTL1, ACMSD, KCNA2, FAM8A1, RUVBL2, ABCC2, TMEM89, BICD1, GREM1, SLC37A4, MIA3, TMEM229A, SMTNL1, TCIRG1, NUP54, NOL7,
SEMA7A, EFR3B, SEPTIN2, CNTNAP1, TNFRSF13C, LOC101929469, TCEANC, ASAP1, PAIP2B, HECTD1, C2orf42, GYS1, YIF1B, KLHL9, SDAD1, TUBGCP4, TSPAN11, VCPKMT, PPL, B3GNT7, ZNF384, DYNC1I1, SMARCD2, CDAN1, LRRC8C,
ZNF142, SPOPL, LOC100129361, VPS36, DCX, CLUH, LGI3, TTBK2, PTTG1, SYT2, CXXC5, CPNE1, TUBB3, LOC102723903, DKK4, SNAP25, CABP4, LNPK, SNRPD3, SFTPC, ACTR3, CNNM2, GLRX, STOX1, NHEJ1,
ASB9, SPIRE2, MALSU1, GATC, FMNL3, HIPK3, HOXB6, CASP2, GIMAP4, ANO10, KBTBD3, DTWD2, CRBN, USP39, MEN1, HAS2, TMEM169, GGCT, SEMA4C, TBC1D8B, TSEN2, PWWP2B, PAQR8, KRT31, TMEM65,
MISO1, INCENP, KRT71, PIGC, PRIMPOL, PHLPP1, LOC101929327, SUCLG1, UTF1, FGF19, HTATIP2, SCRT2, NUDT18, MMP1, ZBTB7A, SDF4, HSD17B7, NT5C1B, SRPRB, CRYBB3, NXPH4, CHRDL1, ATL2, PAX4, PRMT7,
TNNI3K, SLA2, PATZ1, ISG20, CD300LG, B4GALT5, PDP1, PKP4, RPRD1B, MMP3, NRBP1, RAD23A, BPIFB1, COQ10B, CCDC61, APEH, TTC9C, PALS2, GSTM2, PHF5A, TMTC3, DTD1, IRGQ, CHMP3, DNAI2,
LRIG3, FHOD3, COL18A1, NDUFAF8, GIPC2, CCN2, ITGB1BP1, CATSPERD, ERMP1, ZMPSTE24, DDX59, WNT6, AHNAK2, IHO1, EXOC6B, KIAA0232, HGS, GPR107, ST6GALNAC1, CCDC191, PYGB, HOXB3, SPATA3, BABAM1, TPO,
PIK3CB, TUBAL3, BICD2, GATAD2A, CCM2, TPGS1, WDR25, AKR1D1, CHSY1, COX5A, PLK1, SLC25A39, VAPA, OR1D2, CBX8, C1orf56, DNPEP, CPSF2, SNX25, ADRA1D, MARVELD3, GCFC2, CAVIN4, TMEM127, MOB4,
HERPUD2, HERC4, GATAD1, NFASC, KLC4, SOX6, ADAM23, CYB5D1, CEP126, IL15RA, GNA13, ATXN7, DAO, BCLAF3, PPP1CB, CCR10, LRRC71, RCC2, TMEM165, SCRT1, ISCA2, MYC, VWA8, MCC, ZFP1,
PLP2, SP2, LGR5, CASP8AP2, GOLPH3, SPEN, OCIAD1, LRRC14B, MRPS10, ATXN7L2, COG5, SLC20A1, ENO3, NOL6, BCL2L13, APBB2, GLI2, ANKEF1, CA5A, CTSE, COL11A2, NOXRED1, SLC22A2, ZMAT1, LSM10,
F7, SLC25A37, UBE2N, KDM2B, STK11, LSG1, DGKE, SGTB, SIT1, CCNDBP1, SH3BGRL2, DLGAP5, FAM170A, SCRN1, PM20D2, ALKBH3, WNT10B, KBTBD12, TNFRSF11A, TRIM56, RBPJ, MYO5A, MAP3K4, TPPP2, ABCB8,
ABT1, C11orf52, CDC25B, ZNF879, CYP24A1, SLC18A2, PC, OR10V1, STK38L, LATS1, USP15, ADPRM, EYA3, PPP2R5B, PLA2G3, LRRC47, ABCC10, CITED1, TBX3, ITPRID1, ACAD11, EXOC2, TSPAN32, BLOC1S5, DACT1,
CDX4, ACOXL, STX19, INHBB, GARRE1, KLK3, CHD7, CRPPA, IDE, ZFAND2A, ZNF143, ABCF2, VEGFD, BACE1, HORMAD1, C1orf174, ARFGEF3, ACSBG1, IMMP2L, TMEM160, TSC22D3, FAM170B, EBPL, EPOP, SSU72,
CFAP97, COPRS, LMAN1L, NCKAP1, OTX1, OXA1L, KCNS3, MYBL2, RALGAPA2, SCN1B, RANBP1, MYO10, MXD1, FBXO32
